mutism
Homo sapiens, Alliance of Genome Resources disease annotations

A speech disorder that involves a complete inability to speak.

Identifier: DOID:4189
Synonyms: Conversion Mutism; conversion mutisms; Elective Mutism; Elective Mutisms; Kussmaul's Aphasia; Kussmaul Aphasia
Parent terms: is a Neurodevelopmental Disorders; is a speech disorder
Evidence codes: IAGP association of genotype and phenotype

Associated genes (1):
- CNTNAP2 (contactin associated protein 2): implicated, IAGP PMID:21193173
